Organism: Homo sapiens
Source: ScType database
Tissue: Placenta

Expressed markers (15):
BRINP2, RP11-171A24.3, S100A3, LRRN4CL, PRL, APOD, WNT4, RP11-486P11.1, RP3-404K8.2, RORB, AC012065.7, FOXL2, WT1, WT1-AS, SCARA5

Cell type: IGFBP1_DKK1 positive cells, Placenta
